Organism: Homo sapiens
Source: ChEA3 tissue library, retina
Content: genes co-expressed with the factor in samples of this tissue

Co-expressed genes (300):
SOX7 ATP13A5 YWHAQP5 PDCD6IPP2 RP11-147I3.1 NBEAP1 TECRL AC083899.1 TNFRSF13B ACBD7 SYCP1 CTCFL SERPINA10 DNTTIP2 CYP1A2 RP11-44F14.1 AC016712.1 RGS13 GUSBP5 RP11-551L14.4 P2RY13 CDK4P1 MEFV FASLG TTC7B
FAM153B C1orf167 INSL6 SPMIP5 FADS6 SIGLEC10 LILRA6 OR7A5 CTLA4 ANKRD20A5P CA6 EIF3EP2 B4GALNT2 FABP2 ANKRD20A3P NOS3 RP11-586D19.1 INTS4P1 MCM9 GTSF1 TEX35 ARL17A FCN1 TAF1L SPATA21
ANKS4B AP003068.18 CCDC38 GLRA3 PCDHGA8 PAX1 PATL2 ZNF66 UGT1A1 CTD-2521M24.4 MTND5P14 RP11-2I17.1 ASB15 MTND1P22 SLC2A14 TOPAZ1 FBXW12 ZNF169 AC005176.2 C6 RP11-44D5.1 SPP2 CTD-2522B17.8 MTND5P8 KLRK1
RP11-58E21.1 AP000705.8 PLIN5 ACTG1P17 FPGT-TNNI3K OR11A1 ASPA ZC3H12D ADCY4 FFAR4 SFXN2 EFCAB11 SCLY MRPS17P1 LRRD1 TSEN2 FAM180B DYNAP ADGRD1 RP11-64D22.1 OR51P1P ELAPOR1 EXOC3L4 RP11-684B20.1 SUCLG2P4
TMPRSS11BNL RP11-484L7.2 PTPRVP MTATP6P19 CEACAM20 RP11-386I23.1 POLR2J2 ZCCHC4 DLGAP3 LCN15 RP11-385D13.1 NHSL2 RGSL1 CCNYL2 TAL1 BEST3 LECT2 POTEI COX18 METTL8 CFAP74 SLC35F4 RP11-10O17.1 ACSM2B CPN2
ESYT3 ZBTB25 OR1J4 SERPINA13P SPATA17 NDUFA9 ADAM29 ARHGEF38 CCDC162P NLRP11 RP11-74M13.4 PTGIR ANKUB1 CTD-2206N4.4 CMSS1 ASB3 CTD-3006G17.2 FLT4 KRTAP5-11 RP11-15J10.8 PCDHA4 PRKCH TAC4 NF1P9 GOLGA6L7
LRRC74B PRRG3 MGAT4EP TRAPPC3L FAM9A AL049794.1 GDPGP1 KIAA2012 PGBD2 POTEC FAM124B ADH4 SLCO1A2 DLEU1 RP11-402K9.1 TERB2 HMGB1P17 ARHGAP42P4 SPRYD4 XRCC2 TPO LMNTD1 RP11-65B23.3 TMPRSS13 C10orf53
BP-21201H5.1 TPH2 FAM106A HACD4 ACSBG1 CLIC2 DELEC1 TAMM41 DUX4 ACKR2 CFHR3 RP4-701O16.5 OR2T34 MUCL3 STRC RP11-91J3.1 CFAP251 CCL16 PUS7L SLC36A2 OR6M1 ZSWIM1 UGT2B15 IKZF3 LRTM3
RP11-460G11.2 MTND2P8 RP5-1000K24.2 KLB CLEC4E IRAK1BP1 GPX6 ICAM2 GPR4 MYRFL GBP5 VPS13B RP1-217P22.2 SLC3A1 NEFMP1 PCDHB1 AL596220.1 ARL11 LHFPL5 ANKLE1 BTNL9 PLA2G4D ITIH6 CHST12 PABPC1P11
RP5-1198O20.5 CDHR3 SLC5A1 ATAD3C ZNF527 CFAP69 CATSPER2P1 AC004980.9 KCNJ5 MARCKSL1P2 OTOA HAMP CFP GLIPR1L2 MCTP2 PLEKHA5 ENPP7P8 KLK2 ERICH3 AP006285.1 AP006285.2 ANKEF1 HMGN2P46 SLC35E3 AICDA
MACC1 WFDC11 RP3-499B10.3 SHISAL2A LCLAT1 ANKRD20A19P ZNF829 KCNE1 ATP10B ADRA1A SCGB2B2 MMAA COL6A4P1 TAT ZNF90P3 MTND6P7 RP11-47I22.4 MYO1F RP11-693N9.2 SPC25 SLC9B1P3 ITK DNASE1L3 IL2RG IGFL2
HLA-DPA1 P2RY6 BAGE2 ERVW-1 MTCO1P7 RPL3L APELA TMC2 CD226 CORIN SLCO4C1 RP11-454F8.2 ATP5F1AP10 ZBTB8B ERVV-2 TMPRSS11B MX2 NXNL2 CLLU1 LDHAL6CP IQCJ C2orf81 RBM28 MTND1P26 RP11-362F19.2

Transcription factor: PAX5 (paired box 5)
